DIPHENIDOL
Homo sapiens, DSigDB

Evidence: ChEMBL activity

Targets (1):
- CYP2D6 (cytochrome P450 family 2 subfamily D member 6 (gene/pseudogene)): AC50 125.89 nM; Potency 125.9 nM
